Gene set: PMC5833579-41419 2018 320 MOESM2 ESM.xls-up-regulated-Unnamed 5
Species: Homo sapiens
Database: Enrichr library Rummagene signatures
Study: PMC5833579
Set type: gene sets mined from supplementary tables of open-access papers
Resource: https://rummagene.com/

Labelled up (489):
ABCC2 ACAT1 ACTL10 ADAM21 ADGRL2 ADRA1B AIF1 AK5 AK9 AKAP12 AKAP9 AKT2 ALDH7A1 ANKRD17 ANKRD26 ANXA10 APP ARCN1 ARHGAP18 ARHGAP19 ARHGEF19 ARPC4 ASPNAT ATAD3A ATAD3B
ATAD3C ATF7IP ATP2B4 ATRX ATXN1 AWAT2 BCO1 BICD2 BRD4 BRWD1 BSDC1 BTBD7 BTC CACNA1B CACNB2 CAMK2D CAMK4 CAMTA1 CANX CARNMT1 CASP7 CASP8 CCDC17 CCDC34 CCNE2
CDCA7 CDCA7L CDHR5 CDK14 CDR2L CEMIP CEP350 CEP68 CEP83 CERCAM CFI CHRNA6 CLOCK CLSPN CRP CRPPA CXADR CYP3A5 DCAF4 DCAF4L1 DCAF4L2 DCAF6 DDHD1 DDX3Y DENND5B
DESI2 DIS3L2 DNAI3 DPY19L3 DSC2 DSG2 DZIP3 E2F3 E2F7 EDEM3 EHF EIF2AK2 EPB41L4A EPB41L4B ETS2 EXOC6B EXOC8 EXOSC6 FAM117B FAM120A FAM124B FAM135A FAM135B FAM169A FARP1
FBRSL1 FBXL17 FBXL18 FBXO31 FCHO2 FGF11 FGFBP3 FMN1 FOXA1 FOXE1 FUBP3 FXYD5 FZD3 G3BP2 GABBR1 GANAB GATA2 GBP4 GBP7 GFI1B GFOD1 GOLGB1 GOLIM4 GPATCH11 GPATCH3
GPR55 GPR62 GSTCD GTF2IRD2 GTF2IRD2B GTF3C4 GYPA GYPB GYPE H2AC4 H2AC8 H3C13 H3C14 H3C15 H3C2 HABP4 HAL HDAC11 HFE HGSNAT HK2 HLA-DQA1 HLA-DQA2 HS3ST1 HS6ST2
HSD11B1 HSPA8 HSPG2 HYCC1 HYDIN IFIT2 IFIT3 IFNLR1 IGFBP3 IL24 IL5 IL6R IL6ST INF2 INPP4B IPMK ISCA1 ISM1 ISM2 ITGB8 IVNS1ABP JUN KCNQ2 KCTD7 KDM2A
KDM2B KIF1B KIFC2 KIR2DL1 KIR2DL2 KIR2DL3 KIR2DL4 KIR2DL5A KIR2DL5B KIR2DP1 KIR2DS1 KIR2DS2 KIR2DS3 KIR2DS4 KIR2DS5 KIR3DL1 KIR3DL2 KIR3DL3 KIR3DP1 KIR3DS1 KLHDC10 KLHDC3 KLHL23 KMT2E KMT5B
KRABD5 KRT20 L3MBTL3 LCOR LEKR1 LHCGR LMLN LPP LTA LUC7L3 LYPLA2 MACROD2 MADCAM1 MAP2K5 MAP3K13 MAP3K5 MAP4 MAP4K4 MAP7D3 MARVELD3 MAX MAZ MCM10 ME1 METTL21A
METTL8 MKX MMP23B MMP7 MOB1A MOB3B MSMO1 MTAP MTR MTSS1 MTURN MTUS1 MYADM MYB MYO1B MYO1G MYO5C MYOZ2 MYPOP MZT2A MZT2B NAA16 NAMPT NAT8 NAT8B
NCOA2 NEBL NEFL NEK6 NFIA NFKBIB NOLC1 NOXO1 NQO1 NR2F1 NRIP1 NUP133 OAS3 OGFR OPA1 OPN3 OR1D2 OR1D4 OR1D5 OR51B2 OR51B4 OR51I1 OR52B2 OR5AP2 OR8G5
OSBPL8 OTUD6B OTULINL P2RY1 P3H1 PABPC4 PAN3 PARG PARP1 PARP14 PARPBP PCDH7 PCOLCE2 PCSK7 PDE3B PDE6B PF4 PF4V1 PGAM5 PHF6 PHOSPHO2 PIANP PIP4K2B PKD2L1 PLA2G6
PLCB3 PLCB4 PLCL2 PLEKHB2 PNPLA3 POLE POLR1A POP1 PP2D1 PPARGC1B PPIL4 PPIP5K2 PPP1R18 PPP4R2 PPTC7 PRICKLE4 PRKACB PRMT6 PROM2 PRR14L PRSS57 PSMG4 PTGDR2 PTGR3 PTPRG
PTPRK PYGO1 RAI1 RASSF3 RBAK RBBP9 RBM25 RBM33 RBM44 REEP3 RFESD RGS2 RNF151 ROM1 ROR1 RPP30 RPRD2 RPS6KL1 RRM2 SAMD13 SAMD5 SCG2 SCG3 SCLY SCN5A
SCRN1 SDK1 SEMA3A SEMA4D SERTM2 SETD7 SETMAR SF3B1 SF3B3 SGK2 SH3BP5 SHLD2 SHPRH SINHCAF SLC16A9 SLC18B1 SLC19A1 SLC2A13 SLC30A5 SLC35G1 SLC39A9 SLC43A2 SLC5A1 SLCO6A1 SLF1
SLX4IP SMARCA2 SMCHD1 SORD SPARCL1 SPATA33 SPATS1 SRRT SRSF12 STRN3 STUM SYNJ2BP SYTL4 TAPBP TAS2R19 TAS2R20 TAS2R30 TAS2R31 TAS2R33 TAS2R36 TAS2R43 TAS2R45 TAS2R46 TAS2R50 TAX1BP3
TBC1D4 TCF7L2 TCOF1 TCP11L2 TCTN2 TEAD2 TEX35 TEX9 TFDP1 TFDP3 THBS3 TIFA TMEM102 TMEM160 TNFSF18 TNFSF4 TOR1AIP2 TP53 TPM4 TRAF2 TRAK1 TRAPPC3L TRNT1 TSEN2 TSLIG1
TSLIG3A TSPEAR TTPA TTPAL TULP2 TUT4 TWIST1 TYW1 TYW1B UBAP2L UBE2Z UBE3C UBE3D UBXN7 UFM1 UHRF1 UPF2 URB2 USP10 USP15 VPS13C WASHC2A WASHC2C WDR1 WDR3
WTAP ZBTB43 ZC3H11A ZC3H11B ZC3HAV1L ZDHHC22 ZEB2 ZFP36L2 ZFTRAF1 ZGRF1 ZKSCAN1 ZKSCAN5 ZNF107 ZNF169 ZNF208 ZNF217 ZNF267 ZNF280D ZNF286A ZNF286B ZNF367 ZNF431 ZNF486 ZNF506 ZNF551
ZNF566 ZNF670 ZNF679 ZNF704 ZNF722 ZNF729 ZNF735 ZNF770 ZNF836 ZNF841 ZNF880 ZNF91 ZNF99 ZRANB3
